Organism: Homo sapiens
Source: Enrichr library Orphanet Augmented 2021
Set type: genes associated with a disease
Resource: http://www.orphadata.org/

Genes (101):
MAP7 SLC25A37 TSPAN13 STON2 RGS6 ADIPOR1 ANK1 TMC5 BTNL8 AQP10 CA1 HBG2 HBA1 CMTM5 LANCL3 SH3BGRL2 CA8 HEMGN ANXA3 ABO PFKFB2 AHSP SPDYC PF4 EGF
P2RY1 HBG1 TLCD4 MYL4 KCNH2 XK HBD CLEC2L SNCA MTARC1 GPD1L ALAS2 MS4A3 LGALSL HBB PIP5K1B CFAP161 ITLN1 ELOVL7 MKRN1 SLC35D3 SSX2IP HBQ1 NAT8B GMPR
NFE2 RHAG LY6G6E RMND5A OLFM4 ITGA2B CLC PADI2 HBM PDZK1IP1 CA2 PIK3CB GP9 KLF1 CYBB TAL1 TRIM10 DMTN PRKAR2B RAB27B OSBP2 HBBP1 HBA2 DCAF12 GYPB
EPB42 TRIM40 TUBB1 GATA1 CR1L OR2W3 AKAP19 SMIM5 LCN2 CBFA2T3 TMOD1 MGAM2 HEPACAM2 GYPA SPTB ABCC13 TRIM58 MPP7 NMNAT3 TMEM164 RRM2P3 IFIT1B LY6G6F ALDH5A1 REPS2
TESC

Set: McLeod neuroacanthocytosis syndrome ORPHA:59306
